# MSANTD3 (Myb/SANT DNA binding domain containing 3)

Organism: Homo sapiens
Source: ChEA3 tissue library, lymphatic
Content: genes co-expressed with the factor in samples of this tissue

Co-expressed genes (300):
CDH5, CRIM1, ENKUR, ANXA2, PRRG1, ULBP3, DNAJB4, DIPK2B, PRXL2A, DDAH1, ARSJ, MARCKS, TMX2P1, TUBB6, CDK2AP1, TM4SF18, ADGRL4, PECAM1, C8orf48, PURG, HTR1B, NRARP, CNN3, GNG12, NYAP1,
PRSS23, ITGA2, CAV1, APP, AWAT2, HOXD1, JCAD, RAI14, CALU, ITGA6, TBX1, MAP7D3, TUBB2BP1, RPL12P14, PCDHGA11, ERG, RP11-386G11.11, MYCT1, NHSL1, PRSS12, APLP2, MCFD2, EFEMP1, CAV2, LIMS1,
GLCE, FLRT2, AK5, C1GALT1P2, ASAP2, DPY19L1, IGF2BP2, BMP4, BTBD10, CDH13, RPSAP52, ARHGEF28, BMX, NXN, ANKRD1, TCF15, LAMA4, CCNYL1, ELAPOR2, HOXD10, B3GLCT, YES1, KCTD8, CLDN11, DOCK4,
HHIP, ANGPT2, ADAMTS18, S100A16, RASSF8, OTOF, CPNE2, ST6GALNAC3, PDP1, PAFAH1B2, MID1, SCN5A, POLR3G, KLHL4, CD9, LRCH2, CLEC14A, SORBS2, GNG11, BACE2, AFAP1, CACNG6, FJX1, KDR, ARHGAP21,
NECTIN3, WWC2, PAQR3, NPM1P5, GALNT1, JAG1, PCDHGB7, BMAL2, VKORC1L1, TJP1, ANXA5, ANXA2P2, GNAI2, RPEL1, AKAP12, EXOC6, RP11-382A20.3, TULP3, PTPN14, RP11-1012A1.7, HOXB8, TMEFF1, YBX1P10, FBXL7, RP11-598P20.5,
P4HA3, PLSCR4, AGPS, YBX1P6, PTX3, PDIA5, PODXL, TXNDC5, ABCE1, PXDN, PIR, ANLN, CALR, RANP1, TNPO1, VAMP3, SHE, BCAT1, ARHGAP29, PDGFB, UACA, ARHGAP18, RNF148, WWTR1, BMP6,
TGFB2, IPO7, ECSCR, STATH, EDN1, KIF3C, SEMA3A, YWHAH, TM4SF1, COL4A1, GS1-44D20.1, SPIRE1, TMEM88, NRP2, SH3D19, LOX, TPM4, TGFBR2, AC073621.2, KIF1C, MYZAP, ZFYVE9, TSLIG3A, RP11-324J13.1, CFAP58,
MID2, KIFBP, NPM1P21, GJA1, RP11-212D19.4, MEX3D, CAVIN2, RP11-115L11.1, RP11-592N21.1, ANO10, MFRP, CAVIN1, FRMD6, CTNNA1, SLC6A4, HSP90AB2P, SLC30A3, ADRB1, SEPTIN10, NLN, SEPTIN11, BCAR1, ACVRL1, PGAP4, PVR,
NRAS, MFAP2, TSPAN18, TFPI, AFAP1L1, RHOJ, CTDSPL, TWF1, EOGT, CARD6, STK32B, EPHB2, PPFIBP1, RP11-322E11.6, SETP22, NALCN, SLC35E4, MAP1B, RDX, FKBP9, SMURF2, NRG3, ZNF521, PRKAR2A, MANSC1,
EHD2, LAMP3, FKBP1C, PCDHGA2, BTBD1, SRP9P1, TBX18, MYLK2, RP11-805F19.4, SCHIP1, SETP14, CYP51A1, FAM124B, LATS2, HSP90B3P, CTD-2135J3.4, RPL5P24, STX3, ICMT, RP11-445P17.5, TEAD2, CDC42BPA, SCRN1, GIPC1, SHISA4,
LIMS3, LRRC8A, HES2, HMGA1P1, CTTN, FAM171A1, UBE2SP1, PLS3, ADAM9, ZNF697, MYOF, GLTP, COL8A1, RPL6P27, CFAP161, ANXA2P1, CERS1, RPL5P12, RPL37P6, RP11-174O3.1, PALM2AKAP2, LRP6, NID1, ZC3H7B, GBE1,
CCDC188, MYH10, PAWR, HOXA2, CAMSAP2, REXO2, ZFHX4, CABLES1, HOXD9, MRPL50P2, COX20P1, ALDH1A1, GAS2L3, MYO1B, RP13-444K19.1, FAM114A1, ATP6V1G3, PCDHGB4, P3H4, MARCHF3, CLEC1A, AC111155.1, PSMD12P1, TSPAN15, DBN1
